Module: M15.52
Species: Homo sapiens
Database: BloodGen3 blood transcription modules
Module aggregate: A3
Method: co-expression across 16 blood transcriptome conditions

Genes (27):
- ABCB1 (ATP binding cassette subfamily B member 1)
- CBLN3 (cerebellin 3 precursor)
- CENPK (centromere protein K)
- DET1 (DET1 partner of COP1 E3 ubiquitin ligase)
- EID2 (EP300 interacting inhibitor of differentiation 2)
- FAM24B (family with sequence similarity 24 member B)
- FAM3C (FAM3 metabolism regulating signaling molecule C)
- HEG1 (heart development protein with EGF like domains 1)
- LINS1 (lines homolog 1)
- LOC374443 (C-type lectin domain family 2 member D pseudogene)
- LOC400464 (ubiquitin conjugating enzyme E2 Q2 pseudogene)
- LOC93349
- HS.133324
- HS.478682
- MFF (mitochondrial fission factor)
- MRPL42 (mitochondrial ribosomal protein L42)
- MRS2 (magnesium transporter MRS2)
- NFATC3 (nuclear factor of activated T cells 3)
- ODF2L (outer dense fiber of sperm tails 2 like)
- OTUD6B (OTU deubiquitinase 6B)
- RECK (reversion inducing cysteine rich protein with kazal motifs)
- RINT1 (RAD50 interactor 1)
- RWDD2A (RWD domain containing 2A)
- SHPRH (SNF2 histone linker PHD RING helicase)
- TMEM18 (transmembrane protein 18)
- TMEM38B (transmembrane protein 38B)
- ZDHHC14 (zDHHC palmitoyltransferase 14)
